intestinal epithelial cell differentiation
Canis lupus familiaris, Gene Ontology annotations

The process in which a relatively unspecialized cell acquires specialized features of a columnar/cuboidal epithelial cell of the intestine.

Identifier: GO:0060575
Parent terms: is a columnar/cuboidal epithelial cell differentiation; part of digestive tract development
Child terms with annotated genes: intestinal epithelial cell development (1)
Aspect: biological process
Evidence codes: IEA electronic annotation

Genes annotated directly (2):
- CBFA2T2 (CBFA2/RUNX1 partner transcriptional co-repressor 2): involved in, IEA
- CDX2 (caudal type homeobox 2): involved in, IEA

Further genes annotated to more specific terms (1):
YAP1
